Compounds and their targets, Probes & Drugs
Organism: Homo sapiens
Each line gives the genes, then the name.

PDGFRA (biochemical pActivity 5.3); PDGFRB (biochemical pActivity 5.3) -> PD181814
PDGFRA (biochemical pActivity 5.4); PDGFRB (biochemical pActivity 5.4) -> PD182618
PDGFRA (biochemical pActivity 5.52); PDGFRB (biochemical pActivity 5.52); EGFR (biochemical pActivity 6.16) -> RG-13022
PDGFRA (biochemical pActivity 5.7); PDGFRB (biochemical pActivity 5.7) -> PD182602
PDGFRA (biochemical pActivity 5.7); PDGFRB (biochemical pActivity 5.7) -> PD182789
PDGFRA (biochemical pActivity 5.7); PDGFRB (biochemical pActivity 5.7) -> PD182790
PDGFRA (biochemical pActivity 5.7); PDGFRB (biochemical pActivity 5.7) -> PD182794
PDGFRA (biochemical pActivity 5.71); ABL1 (biochemical pActivity 8.39) -> FB101
PDGFRA (biochemical pActivity 5.82); PDGFRB (biochemical pActivity 5.82) -> PD181518
PDGFRA (biochemical pActivity 5.89); PDGFRB (biochemical pActivity 5.89) -> PD180426
PDGFRA (biochemical pActivity 6.0); PDGFRB (biochemical pActivity 6.0) -> PD181352
PDGFRA (biochemical pActivity 6.0); PDGFRB (biochemical pActivity 6.0); FLT3 (cellular pActivity 5.34) -> Di(1H-indol-2-yl)methanone
PDGFRA (biochemical pActivity 6.1); PDGFRB (biochemical pActivity 6.1) -> ICX5609075
PDGFRA (biochemical pActivity 6.12); PDGFRB (biochemical pActivity 6.12); FLT3 (cellular pActivity 5.64) -> PD178094
PDGFRA (biochemical pActivity 6.22); PDGFRB (biochemical pActivity 6.22) -> PD180776
PDGFRA (biochemical pActivity 6.22); PDGFRB (biochemical pActivity 6.22) -> PD183146
PDGFRA (biochemical pActivity 6.22); PDGFRB (biochemical pActivity 6.22) -> PD183184
PDGFRA (biochemical pActivity 6.3); PDGFRB (biochemical pActivity 6.3) -> PD180818
PDGFRA (biochemical pActivity 6.3); PDGFRB (biochemical pActivity 6.3) -> PD181355
PDGFRA (biochemical pActivity 6.34); PDGFRB (biochemical pActivity 6.34) -> RPR-101511
PDGFRA (biochemical pActivity 6.4); PDGFRB (biochemical pActivity 6.4) -> PD182437
PDGFRA (biochemical pActivity 6.4); PDGFRB (biochemical pActivity 6.4) -> PD182964
PDGFRA (biochemical pActivity 6.52); PDGFRB (biochemical pActivity 6.52) -> PD182796
PDGFRA (biochemical pActivity 6.52); PDGFRB (biochemical pActivity 6.52) -> PD183098
PDGFRA (biochemical pActivity 6.52; cellular pActivity 6.52); PDGFRB (biochemical pActivity 6.52; cellular pActivity 6.52); FLT3 (cellular pActivity 5.5) -> PD177894
PDGFRA (biochemical pActivity 6.52; cellular pActivity 6.52); PDGFRB (biochemical pActivity 6.52; cellular pActivity 6.52); FLT3 (cellular pActivity 6.05) -> PD177896
PDGFRA (biochemical pActivity 6.6); PDGFRB (biochemical pActivity 6.6) -> PD181526
PDGFRA (biochemical pActivity 6.7); PDGFRB (biochemical pActivity 6.7) -> PD180752
PDGFRA (biochemical pActivity 6.7); PDGFRB (biochemical pActivity 6.7) -> PD180850
PDGFRA (biochemical pActivity 6.82); PDGFRB (biochemical pActivity 6.82) -> PD182791
PDGFRA (biochemical pActivity 6.82); PDGFRB (biochemical pActivity 6.82) -> PD182793
PDGFRA (biochemical pActivity 6.82); PDGFRB (biochemical pActivity 6.82); FGFR1 (cellular pActivity 5.18) -> PD119307
PDGFRA (biochemical pActivity 6.82; cellular pActivity 7.16); PDGFRB (biochemical pActivity 6.82; cellular pActivity 7.16) -> PD181674
PDGFRA (biochemical pActivity 6.89); PDGFRB (biochemical pActivity 6.89); FGFR1 (biochemical pActivity 5.19; cellular pActivity 5.19) -> PD179621
PDGFRA (biochemical pActivity 7.0); TGFBR1 (biochemical pActivity 7.72; cellular pActivity 6.73) -> BI-4659
PDGFRA (biochemical pActivity 7.1); PDGFRB (biochemical pActivity 7.1) -> PD182797
PDGFRA (biochemical pActivity 7.1); PDGFRB (biochemical pActivity 7.1) -> PD184097
PDGFRA (biochemical pActivity 7.16); PDGFRB (biochemical pActivity 7.16) -> PD181281
PDGFRA (biochemical pActivity 7.16); PDGFRB (biochemical pActivity 7.16) -> PD182965
PDGFRA (biochemical pActivity 7.22); PDGFRB (biochemical pActivity 7.22) -> PD180916
